# positive regulation of female gonad development

Organism: Caenorhabditis elegans
Source: Gene Ontology annotations
Aspect: biological process
Evidence codes: IGI genetic interaction; IMP mutant phenotype

Any process that activates or increases the frequency, rate or extent of female gonad development.

Genes annotated directly (2):
- gld-1 (Female germline-specific tumor suppressor gld-1): involved in, IGI with UniProtKB:G5ED29 PMID:15342467
- atx-2 (Ataxin-2 homolog;Sm domain-containing protein): involved in, IGI with gld-1 PMID:15342467; IMP PMID:15342467

Identifier: GO:2000196
Synonyms: positive regulation of ovarian development; positive regulation of ovary development
Parent terms: is a positive regulation of gonad development; is a regulation of female gonad development
Regulates: positively regulates female gonad development
